Organism: Drosophila melanogaster
Source: Alliance of Genome Resources disease annotations
Evidence codes: IEA electronic annotation

Associated genes (1):
- LSm1 (Like Sm 1): implicated via orthology, IEA based on LSM1 (Hsa)

Disease: FICUS syndrome
An autosomal recessive intellectual developmental disorder characterized by dysmorphic facial features, impaired intellectual development, and multisystem features including cardiovascular, urogenital, skeletal, gastrointestinal, and ophthalmologic abnormalities that has material basis in homozygous mutation in the LSM1 gene on chromosome 8p11.
Identifier: DOID:0070793
Synonyms: facial dysmorphism, impaired intellectual development, and cardiac, urogenital, and skeletal anomalies; FICUS
Parent terms: is a autosomal recessive intellectual developmental disorder; is a bone development disease; is a heart disease; is a Facies; is a Urogenital Abnormalities
